Organism: Sus scrofa
Source: Gene Ontology annotations
Aspect: molecular function
Evidence codes: EXP inferred from experiment; IBA biological aspect of ancestor; IEA electronic annotation; ISS sequence or structural similarity

Genes annotated directly (8):
- AKR1A1 (aldo-keto reductase family 1 member A1): enables, EXP PMID:12732097; IEA
- AKR1B1 (aldo-keto reductase family 1 member B): enables, IEA
- AKR7A2 (aldo-keto reductase family 7 member A2): enables, IBA
- CBR1 (carbonyl reductase 1): enables, ISS; IEA
- KCNAB1 (potassium voltage-gated channel subfamily A regulatory beta subunit 1): enables, IBA
- KCNAB3 (potassium voltage-gated channel subfamily A regulatory beta subunit 3): enables, IBA
- MIOX (myo-inositol oxygenase): enables, IEA
- RDH14 (retinol dehydrogenase 14): enables, IEA

Further genes annotated to more specific terms (23):
- A0A287BRI4
- A0A8W4FJK6
- ADH4
- AKR1C1 (aldo-keto reductase family 1, member C1)
- AKR1C2 (putative aldo-keto reductase family 1 member C2)
- AKR1C3 (aldo-keto reductase family 1 member C3)
- AKR1D1 (aldo-keto reductase family 1 member D1)
- AKR1E2 (aldo-keto reductase family 1 member E2)
- CBR2 (carbonyl reductase 2)
- CBR3 (carbonyl reductase 3)
- DCXR (dicarbonyl and L-xylulose reductase)
- DHRS3 (dehydrogenase/reductase 3)
- DHRS4 (dehydrogenase/reductase 4)
- DHRS7 (dehydrogenase/reductase 7)
- LOC100622246 (carbonyl reductase [NADPH] 1)
- LOC110256480 (carbonyl reductase [NADPH] 1-like)
- LOC110256481 (carbonyl reductase [NADPH] 1-like)
- LOC110256483 (carbonyl reductase [NADPH] 1-like)
- RDH10 (retinol dehydrogenase 10)
- RDH11 (retinol dehydrogenase 11)
- RDH12 (retinol dehydrogenase 12)
- RDH13 (retinol dehydrogenase 13)
- RDH8 (retinol dehydrogenase 8)

GO term: alcohol dehydrogenase (NADP+) activity
Catalysis of the reaction: an alcohol + NADP+ = an aldehyde or ketone + NADPH + H+.
Identifier: GO:0008106
Synonyms: alcohol:NADP dehydrogenase activity; aldehyde reductase (NADPH) activity; NADP-aldehyde reductase activity
Parent terms: is a alcohol dehydrogenase [NAD(P)+] activity
Child terms with annotated genes: aldose reductase (NADPH) activity (8); carbonyl reductase (NADPH) activity (12); all-trans-retinol dehydrogenase (NADP+) activity (10)
